# GO0046970 nad dependent histone deacetylase activity h4 k16 specific

Organism: Mus musculus
Source: miEAA, miRWalk GO mature

microRNAs (14):
- mmu-miR-17-5p
- mmu-miR-29b-3p
- mmu-miR-301b-3p
- mmu-miR-362-5p
- mmu-miR-324-3p
- mmu-miR-340-5p
- mmu-miR-9-5p
- mmu-miR-140-5p
- mmu-miR-758-3p
- mmu-miR-10a-5p
- mmu-miR-206-3p
- mmu-miR-1a-3p
- mmu-miR-133a-3p
- mmu-mir-10a
